kainate selective glutamate receptor activity (GO:0015277)
Rattus norvegicus, miEAA, GO Annotations indirect mature

microRNAs (1):
rno-miR-181a-5p
